Organism: Homo sapiens
Source: Alliance of Genome Resources disease annotations
Evidence codes: IAGP association of genotype and phenotype; IEA electronic annotation

Associated genes (2):
- EDN1 (endothelin 1): marker via orthology, IEA based on Edn1 (Rno)
- MTHFR (methylenetetrahydrofolate reductase): implicated, IAGP PMID:16760910

Further genes annotated to more specific terms (3):
APOC3 CD40 SOD1

Disease: renal artery disease
Pathological processes in any of the renal blood vessels
Identifier: DOID:2388
Synonyms: renal vascular disease; renal vascular diseases; renal vascular disorder; vascular disorder of kidney
Parent terms: is a artery disease; is a peripheral vascular disease; is a kidney disease
Child terms with annotated genes: renal artery obstruction (3)
